Bone Marrow-L2-Common Lymphoid Progenitor
Homo sapiens, Enrichr library Azimuth 2023

Set type: marker genes of a cell type
Resource: https://azimuth.hubmapconsortium.org/

Genes (9):
- C1QTNF4 (C1q and TNF related 4)
- CD34 (CD34 molecule)
- DNTT (DNA nucleotidylexotransferase)
- FLT3 (fms related receptor tyrosine kinase 3)
- NREP (neuronal regeneration related protein)
- PRSS2 (serine protease 2)
- SMIM24 (small integral membrane protein 24)
- SPINK2 (serine peptidase inhibitor Kazal type 2)
- SPNS3 (SPNS lysolipid transporter 3, sphingosine-1-phosphate (putative))
